Gene list: GOMF_MITOCHONDRIAL_LARGE_RIBOSOMAL_SUBUNIT_BINDING
Species: Mus musculus
Database: MSigDB 2026.2.Mm, GO molecular function
Description: mitochondrial large ribosomal subunit binding
Exact source: GO:0140978

Members (10):
- Nsun4 (NOL1/NOP2/Sun domain family, member 4)
- Mtg2 (mitochondrial ribosome associated GTPase 2)
- Ndufab1 (NADH:ubiquinone oxidoreductase subunit AB1)
- Mterf4 (mitochondrial transcription termination factor 4)
- Smim26 (small integral membrane protein 26)
- Malsu1 (mitochondrial assembly of ribosomal large subunit 1)
- Gtpbp10 (GTP-binding protein 10 (putative))
- Gtpbp6 (GTP binding protein 6 (putative))
- Mpv17l2 (MPV17 mitochondrial membrane protein-like 2)
- Mrm2 (mitochondrial rRNA methyltransferase 2)
